ST18 (ST18 C2H2C-type zinc finger transcription factor)
Homo sapiens, ChEA3 tissue library, osteoblast

Content: genes co-expressed with the factor in samples of this tissue

Co-expressed genes (300):
APIP, AC090498.1, RP11-820K3.3, RP1-296G17.3, RP11-452G18.2, RP3-499B10.3, H3C8, DOCK8-AS1, TRPM6, C19orf81, PRR23C, RP11-641C17.4, SYCE1L, OR4F17, RP13-726E6.2, RAB44, APOC3, CMC1, SV2C, RPS2P46, MRPL36, TEX101, COA6, RHOH, GCNT1P5,
OR7E156P, H2BC9, RIDA, PRAMEF33, ACYP1, TAAR4P, TZMP1, GNGT2, B3GALT1, AC245100.1, IGLV2-23, OLFM3, ADGRE1, OTOP2, LHX3, TCEAL5, MTND2P12, OR10Y1P, GKAP1, CTD-2026D20.3, NEURL3, RP11-44M6.3, NCR1, UQCC5, MED30,
UGT1A10, DYNLT2B, PTPMT1, FEM1AP3, KRT222, LGALS4, IGKV1D-17, OR5BD1P, AP001052.1, OR2T35, RLN2, OR1D3P, DSCR4, UGT2B27P, C5orf63, MRPL30P1, RP11-83J16.1, SLC2A4, RP11-613M5.2, PET100, SSX2, REM2, ITGA2B, POU2F3, RP11-570L14.1,
PRAP1, ARIH2OS, CEACAMP9, PTRHD1, OR1E3, RP11-693I21.1, RPL19P18, PTRH2, RP11-583F24.3, IL23R, TUBB8P4, RBP7, KLK2, NDUFA2, RP11-398J16.1, RP11-380D15.2, WNT10A, OR7C2, CICP11, SLC22A10, TARM1, PI3, IFI27L1, PKP4P1, CLK3P2,
SS18L2, ECEL1P1, DDT, NDUFAF8, LRAT, CFAP68, OAZ3, RP11-229P13.2, RPL23AP36, SIGLEC22P, HBA1, CCL11, MYT1, SNX18P23, RP11-134E15.2, DNAJC19, RP5-1107A17.2, HBQ1, NDUFB3, IL22RA2, LGALS7, ETNPPL, OR1I1, RP11-690D19.1, RP11-10G12.1,
TEX47, SERPINA2, NDUFB1, CTB-70D19.1, STKLD1, RP11-759A9.2, ZNF101P1, OR7E145P, TPRKB, RP5-1055C14.6, KRT18P50, ARMCX7P, MRPL15P1, OR5M13P, GSG1L2, PRSS29P, GSTA9P, RPL31, INSM2, BORCS7-ASMT, LMOD3, PIGFP2, HHATL, RPA2P2, ZNF648,
CTB-25J19.1, SATL1, AMMECR1LP1, KRT26, CRYBA1, CTD-2396E7.7, LL22NC03-88E1.17, GCHFR, FAM24A, MSMB, LAGE3, DEFB105A, RPL7P1, OTOS, KIAA1210, TRIM7, KRTAP10-2, OR7A15P, RAB28P1, RP11-476I15.6, IGLV6-57, HNRNPA1P3, PFDN6, MRPL53, GAPDHP51,
RPL7P61, ADAM2, EPCAM, SLC16A1P1, AC004022.8, RPS23P6, UBE2WP1, LCE1C, ALKBH7, CHCHD5, BCL9P1, FDX2, CETN1, SELENOH, UQCR11, NPM1P30, RNF19BPY, RP11-38O14.5, TMPRSS11E, RHOV, RP11-321E2.8, RP11-321E2.9, OR4C48P, TOMM5, RP11-358D17.1,
MTCO2P31, CPA3, TCERG1L, RP11-496B10.1, RP11-263C16.2, FRG2IP, OR4C7P, RP11-3K16.1, RP11-639F1.2, MAGOH, IGHV1-3, MTCO3P20, BOLA2B, TRAJ16, HMX2, FAM30B, MLIP, AC055733.1, MARK2P5, ZNF965P, RP11-158I3.1, CYP4F44P, OR4F15, OR51A8P, GUCA2B,
RP11-229C3.4, RBMY1J, RP11-515C16.1, UGT2B28, TRAJ42, RP11-1396O13.2, OSBPL9P4, MRPS22, GOLGA5P1, RPL41, RP11-630H24.3, RP11-247I13.6, PNLIPRP2, RGS6, TSLIG1, SOX14, RP11-98P2.1, AC138623.1, BCRP6, DUXAP3, RP11-507F16.1, TRAPPC2P7, AF228730.5, DHFRP2, KRT18P43,
RP11-104D21.2, RP11-191L9.5, RP11-399L7.3, RP11-463J7.3, RP11-488I4.2, RPSAP65, TRBV7-7, AC009892.2, AC079907.1, CTB-49A3.1, FLT1P1, MED13P1, MTND1P17, OR4A21P, RBMY1F, RHAG, RP11-10F11.3, RP11-12N13.2, RP11-368M16.8, RP11-393B14.2, RP11-424I3.1, RP11-812E19.13, RPL12P5, ELOCP12, ELOCP6,
VN1R65P, HMGN2P22, LOC401913, AC009541.1, RP11-432M8.9, LCE1E, AC073476.1, CTD-2037K23.1, CHCHD1, OR4A5, RP11-427E4.1, KRTAP10-12, PFDN4, MTCYBP29, GU182352.1, RP11-107P7.6, ZNF3, RP11-521C20.1, OR6C64P, RP1-101K10.4, RP11-134L4.2, RP11-210H10__A.1, ZNF771, RP11-345J4.5, CH17-472G23.2
